microRNA set: ASTE1
Species: Homo sapiens
Database: miEAA, miRTarBase mature

microRNAs (1):
hsa-let-7f-5p
